# Scribble complex (SCRIBC)

Organism: Drosophila melanogaster
Source: FlyBase gene groups

Members (3):
- scrib (scribble)
- l(2)gl (lethal (2) giant larvae)
- dlg1 (discs large 1)

Identifier: FBgg0001762
